Set: GOBP_NEUROFIBRILLARY_TANGLE_ASSEMBLY
Species: Mus musculus
Database: MSigDB 2026.2.Mm, GO biological process
Description: neurofibrillary tangle assembly
Exact source: GO:1902988

Members (7):
Apoe, Clu, Dyrk1a, Hsp90aa1, Map2, Mark2, Sorl1
